positive regulation of T cell receptor signaling pathway
Sus scrofa, Gene Ontology annotations

Any process that activates or increases the frequency, rate or extent of signaling pathways initiated by the cross-linking of an antigen receptor on a T cell.

Identifier: GO:0050862
Synonyms: positive regulation of T cell receptor signalling pathway; positive regulation of T lymphocyte receptor signaling pathway; positive regulation of T lymphocyte receptor signalling pathway; positive regulation of T-cell receptor signaling pathway; positive regulation of T-lymphocyte receptor signaling pathway; positive regulation of T-lymphocyte receptor signalling pathway
Parent terms: is a regulation of T cell receptor signaling pathway; is a positive regulation of antigen receptor-mediated signaling pathway
Regulates: positively regulates T cell receptor signaling pathway
Aspect: biological process
Evidence codes: IBA biological aspect of ancestor; IEA electronic annotation; ISS sequence or structural similarity

Genes annotated directly (6):
- CD226 (CD226 molecule): involved in, IBA; IEA
- NECTIN2 (nectin cell adhesion molecule 2): involved in, IBA
- IKBKG (inhibitor of nuclear factor kappa B kinase regulatory subunit gamma): involved in, ISS
- TESPA1 (thymocyte expressed, positive selection associated 1): involved in, IBA
- TRAT1 (T cell receptor associated transmembrane adaptor 1): involved in, IBA
- CARD11 (caspase recruitment domain family member 11): involved in, IBA; IEA

Genes annotated directly: involved in, IEA (5):
CD86, PRKD2, CD81, UBR2, CD28
